PA2G4 (Homo sapiens): relations recorded in curated interaction databases

PA2G4 interacts with AAR2 (BioGRID) [PMID 28515276]; AATF (BioGRID) [PMID 31363146]; ACADVL (IntAct) [PMID 18337751]; ACBD3 (IntAct) [PMID 23572552]; ACTB (BioGRID) [PMID 19037095]; ACTC1 (BioGRID) [PMID 30890647]; AGRN (BioGRID) [PMID 29872149]; AHCY (IntAct) [PMID 28877994]; AIMP1 (IntAct/BioGRID) [PMID 27173435]; AKT1 (BioGRID) [PMID 21930127]; ALB (IntAct) [PMID 18337751]; ANXA5 (IntAct/BioGRID) [PMID 27173435]; AR (IntAct/BioGRID/HPRD) [PMID 9565586, 12165860, 15583694]; ARHGAP35 (BioGRID) [PMID 35271311]; ARHGAP36 (IntAct/BioGRID) [PMID 32203420]; ARHGAP39 (BioGRID) [PMID 32203420]; ARHGEF39 (BioGRID) [PMID 32203420]; ASXL1 (BioGRID) [PMID 32683582]; ATF1 (BioGRID) [PMID 19946338]; ATG101 (IntAct/BioGRID) [PMID 20562859]; ATG16L1 (BioGRID) [PMID 30196744]; ATG5 (IntAct) [PMID 17353931]; ATP1A1 (BioGRID) [PMID 35681168]; ATP5F1B (BioGRID) [PMID 22939629]; ATP6V0A1 (BioGRID) [PMID 22939629].
PA2G4 interacts with ATR (BioGRID) [PMID 10608806]; BAG1 (BioGRID) [PMID 34428256]; BAP1 (BioGRID) [PMID 35446349]; BCAR1 (IntAct) [PMID 28007913]; BIRC3 (BioGRID) [PMID 30948266]; BMI1 (IntAct) [PMID 34316702]; BRCA1 (BioGRID) [PMID 26831064]; BRD4 (BioGRID) [PMID 32416067]; CAPRIN1 (BioGRID) [PMID 35271311]; CBS (IntAct/BioGRID) [PMID 27173435]; CCDC8 (BioGRID) [PMID 24711643]; CD274 (BioGRID) [PMID 32941674]; CDK1 (IntAct) [PMID 18337751]; CDK2 (BioGRID) [PMID 21319273]; CDKN2A (BioGRID) [PMID 19946338]; CETN3 (IntAct/BioGRID) [PMID 30021884]; CFTR (IntAct) [PMID 36012204]; CHMP4C (BioGRID) [PMID 31586073]; CIT (BioGRID) [PMID 31586073]; CMTR1 (BioGRID) [PMID 30320910]; COLEC10 (HPRD) [PMID 16236267]; CPNE3 (IntAct/BioGRID) [PMID 27173435]; CPSF6 (IntAct/BioGRID) [PMID 27173435]; CRNN (IntAct/BioGRID) [PMID 27173435]; CS (IntAct/BioGRID) [PMID 27173435].
PA2G4 interacts with CTCF (BioGRID) [PMID 35271311]; CTNNB1 (BioGRID) [PMID 27684187]; CTTN (IntAct) [PMID 28877994]; CUL7 (BioGRID) [PMID 24711643]; DCUN1D1 (BioGRID) [PMID 35831314]; DDA1 (IntAct/BioGRID) [PMID 20562859]; DDRGK1 (BioGRID) [PMID 32807901]; DDX21 (BioGRID) [PMID 19037095]; DDX60 (IntAct/BioGRID) [PMID 30833792]; DENR (IntAct) [PMID 18337751]; DHX9 (BioGRID) [PMID 19037095]; DIMT1 (BioGRID) [PMID 22863883]; DNAJC2 (BioGRID) [PMID 33957083]; DNAJC8 (IntAct/BioGRID) [PMID 27173435]; DOCK8 (IntAct/BioGRID) [PMID 32203420]; E2F1 (BIND/IntAct) [PMID 11268000, 12808131]; E2F4 (BioGRID) [PMID 35253629]; ECHS1 (IntAct/BioGRID) [PMID 27173435]; EEF2K (IntAct/BioGRID) [PMID 18337751]; EFTUD2 (BioGRID) [PMID 28515276]; EGFR (IntAct/BioGRID) [PMID 34591612]; EIF2A (BioGRID) [PMID 22939629]; EIF2AK2 (BioGRID) [PMID 16631606]; EIF2S2 (BioGRID) [PMID 27082860]; EIF2S3 (BioGRID) [PMID 35271311].
PA2G4 interacts with EIF3H (BioGRID) [PMID 32269044]; EIF3K (BioGRID) [PMID 22863883]; EIF4A3 (IntAct) [PMID 18337751]; EIF5B (IntAct/BioGRID) [PMID 27173435]; EIF6 (IntAct) [PMID 17353931]; EP300 (BioGRID) [PMID 33742100]; ERBB3 (BIND/IntAct/BioGRID/HPRD) [PMID 10682683, 11325528, 11708806, 15583694, 19037095]; ESR1 (IntAct/BioGRID) [PMID 20348541, 31527615]; ESR2 (BioGRID) [PMID 29509190]; EXOSC5 (BIND/IntAct/BioGRID/HPRD) [PMID 15231747]; EZH2 (BioGRID) [PMID 36517590]; FAU (BioGRID) [PMID 22863883]; FBXW7 (BioGRID) [PMID 28209614]; FHIP2B (IntAct) [PMID 34882091]; FMR1 (IntAct) [PMID 31413325]; FN1 (IntAct/BioGRID) [PMID 19738201]; FNDC3A (BioGRID) [PMID 32963011]; FOLR1 (BioGRID) [PMID 34185411]; FOXB1 (IntAct/BioGRID) [PMID 25609649]; FOXH1 (IntAct/BioGRID) [PMID 25609649]; FOXI2 (IntAct/BioGRID) [PMID 25609649]; FOXL1 (IntAct/BioGRID) [PMID 25609649]; FUS (BioGRID) [PMID 19946338]; FZR1 (BioGRID) [PMID 33306668]; G3BP1 (BioGRID) [PMID 22863883].
PA2G4 interacts with G3BP2 (BioGRID) [PMID 35271311]; GINS1 (BioGRID) [PMID 36065190]; GPI (IntAct/BioGRID) [PMID 27173435]; H1-1 (IntAct/BioGRID) [PMID 15064750]; HDAC2 (BIND/IntAct/BioGRID/HPRD) [PMID 12682367, 16254079]; HDAC4 (BioGRID) [PMID 27684187]; HDAC5 (BioGRID) [PMID 21081666]; HDAC6 (BioGRID) [PMID 35676659]; HDLBP (BioGRID) [PMID 36244648]; HLA-B (IntAct) [PMID 17353931]; HMGA1 (IntAct/BioGRID) [PMID 18850631]; HMGA2 (BioGRID) [PMID 18850631]; HNRNPA2B1 (BioGRID) [PMID 19037095]; HNRNPK (BioGRID) [PMID 19946338]; HPRT1 (IntAct/BioGRID) [PMID 27173435]; HSPA1A (BioGRID) [PMID 19037095]; HSPA1B (BioGRID) [PMID 19037095]; HSPA4 (BioGRID) [PMID 24651434, 27464702]; HSPA5 (IntAct/BioGRID) [PMID 30021884]; HSPA7 (BioGRID) [PMID 19037095]; HSPA8 (BioGRID) [PMID 32687490]; IDH2 (IntAct/BioGRID) [PMID 27173435]; IGF2BP2 (BioGRID) [PMID 15064750]; IGF2BP3 (BioGRID) [PMID 22863883]; IKBKE (IntAct) [PMID 17353931].
PA2G4 interacts with IKBKG (IntAct/BioGRID) [PMID 20211142]; IRF2 (IntAct/BioGRID) [PMID 30833792]; ITFG1 (BioGRID) [PMID 25437307]; ITGA4 (BioGRID) [PMID 22623428]; JUN (IntAct) [PMID 25609649]; KCTD12 (BioGRID) [PMID 28869606]; KIF14 (BioGRID) [PMID 31586073]; KRT17 (BioGRID) [PMID 22863883]; LAMB1 (BioGRID) [PMID 19037095]; LIG4 (BioGRID) [PMID 22990118]; LIMS1 (BioGRID) [PMID 35831314]; LMBR1L (BioGRID) [PMID 31073040]; LOX (IntAct) [PMID 25118846]; LRRC59 (BioGRID) [PMID 34079125]; LRRK2 (BioGRID) [PMID 31046837]; MAB21L2 (IntAct/BioGRID) [PMID 30833792]; MAP2 (BioGRID) [PMID 22863883]; MAP3K14 (IntAct/BioGRID) [PMID 30833792]; MAP3K7 (IntAct/BioGRID) [PMID 32707033]; MAPRE1 (BioGRID) [PMID 35271311]; MAPT (IntAct/BioGRID) [PMID 26269332, 35063084]; MAX (BIND) [PMID 12808131]; MCM2 (BioGRID) [PMID 25963833]; MCTS1 (BioGRID) [PMID 35831314]; MDM2 (BioGRID) [PMID 21098709, 21930127].
PA2G4 interacts with METAP2 (IntAct) [PMID 18337751]; MOV10 (BioGRID) [PMID 22658674]; MRPL12 (IntAct/BioGRID) [PMID 27173435]; MTOR (BioGRID) [PMID 15896331]; MYBPC2 (IntAct/BioGRID) [PMID 30021884]; MYC (BIND/BioGRID) [PMID 12808131, 29467282]; MYCBP (BioGRID) [PMID 26344197]; MYL12B (IntAct/BioGRID) [PMID 27173435]; MYLK4 (IntAct/BioGRID) [PMID 32707033]; NAA40 (BioGRID) [PMID 33916271]; NANS (IntAct/BioGRID) [PMID 27173435]; NAPA (IntAct) [PMID 28877994]; NAPG (IntAct) [PMID 28877994]; NCL (IntAct/BioGRID) [PMID 15064750, 19037095, 19946338]; NDN (IntAct/BioGRID) [PMID 32529326]; NELFB (BioGRID) [PMID 22863883]; NFX1 (BioGRID) [PMID 31059266]; NIPSNAP2 (IntAct/BioGRID) [PMID 20562859]; NMT1 (BioGRID) [PMID 22863883]; NPM1 (IntAct/BioGRID) [PMID 15064750, 17951246, 19037095, 19946338, 26496610]; NR2C2 (BioGRID) [PMID 30463901]; NRBF2 (IntAct/BioGRID) [PMID 20562859]; NTRK1 (BioGRID) [PMID 25921289]; NUPR1 (BioGRID) [PMID 32780723]; OBSL1 (BioGRID) [PMID 24711643].
PA2G4 interacts with OFD1 (IntAct/BioGRID) [PMID 26638075]; OGT (BioGRID) [PMID 32994395]; PABPN1 (IntAct) [PMID 15064750]; PAK4 (IntAct) [PMID 29100370]; PARP1 (BioGRID) [PMID 35013556]; PCDH7 (BioGRID) [PMID 36762613]; PDIA3 (IntAct/BioGRID) [PMID 27173435]; PDIA6 (IntAct/BioGRID) [PMID 30021884]; PDPK1 (IntAct/BioGRID) [PMID 20562859]; PGR (IntAct) [PMID 33846359]; PHB1 (BioGRID) [PMID 27025967]; PHGDH (IntAct) [PMID 28877994]; PHLPP1 (BioGRID) [PMID 33397691]; PHOSPHO1 (IntAct/BioGRID) [PMID 28330616]; PIH1D1 (BioGRID) [PMID 28515276]; PIK3C2A (IntAct/BioGRID) [PMID 20562859]; PINK1 (BioGRID) [PMID 31300519]; PKN1 (BioGRID) [PMID 19037095]; PLEKHA7 (IntAct) [PMID 28877994]; PLS3 (IntAct/BioGRID) [PMID 27173435]; PPA1 (IntAct/BioGRID) [PMID 27173435]; PPTC7 (IntAct/BioGRID) [PMID 28330616]; PRC1 (BioGRID) [PMID 31586073]; PRKAA1 (IntAct/BioGRID) [PMID 20562859]; PRKAB1 (IntAct) [PMID 17353931].
PA2G4 interacts with PRKAG1 (IntAct/BioGRID) [PMID 20562859]; PRKCA (HPRD) [PMID 11325528]; PRKCB (HPRD) [PMID 11325528]; PRKCG (HPRD) [PMID 11325528]; PRKCZ (IntAct/BioGRID) [PMID 32707033]; PRKN (IntAct/BioGRID) [PMID 25959826, 35256949, 35509820]; PRMT1 (BioGRID) [PMID 34728620]; PRPF8 (BioGRID) [PMID 28515276]; PSPC1 (BioGRID) [PMID 35271311]; PTP4A1 (BioGRID) [PMID 27432908]; PTPN6 (BioGRID) [PMID 27432908]; PYGL (IntAct/BioGRID) [PMID 27173435]; RACK1 (BioGRID) [PMID 35271311]; RAF1 (BioGRID) [PMID 36244648]; RARA (BioGRID) [PMID 17951246, 19037095, 19946338, 26496610]; RB1 (IntAct/BioGRID/HPRD) [PMID 11268000, 19946338]; RBFOX2 (BioGRID) [PMID 34133714]; RBM39 (BioGRID) [PMID 28302793]; RBM42 (BioGRID) [PMID 35271311]; RBM8A (BioGRID) [PMID 35271311]; RCHY1 (BioGRID) [PMID 34091597]; RNF20 (BioGRID) [PMID 19037095, 19946338]; RPL10 (IntAct/BioGRID) [PMID 26496610]; RPL10L (IntAct) [PMID 33479117]; RPL11 (IntAct/BioGRID) [PMID 15064750, 33479117].
PA2G4 interacts with RPL12 (IntAct/BioGRID) [PMID 15064750]; RPL13 (IntAct) [PMID 33479117]; RPL13A (IntAct) [PMID 33479117]; RPL14 (IntAct) [PMID 33479117]; RPL15 (IntAct/BioGRID) [PMID 15064750, 19946338, 33479117]; RPL17 (IntAct) [PMID 33479117]; RPL18 (IntAct/BioGRID) [PMID 15064750, 19946338, 33479117]; RPL18A (IntAct/BioGRID) [PMID 15064750, 33479117]; RPL19 (IntAct/BioGRID) [PMID 32034140, 33479117, 35271311]; RPL21 (IntAct/BioGRID) [PMID 15064750, 33479117]; RPL22 (IntAct) [PMID 33479117]; RPL23A (IntAct/BioGRID) [PMID 22863883, 32034140, 33479117]; RPL24 (IntAct) [PMID 15064750, 33479117]; RPL26 (IntAct) [PMID 32034140, 33479117]; RPL27 (IntAct/BioGRID) [PMID 15064750, 33479117]; RPL27A (IntAct) [PMID 33479117]; RPL28 (IntAct/BioGRID) [PMID 15064750, 33479117]; RPL29 (IntAct) [PMID 33479117]; RPL3 (IntAct) [PMID 33479117]; RPL30 (IntAct/BioGRID) [PMID 15064750, 33479117]; RPL32 (IntAct) [PMID 33479117]; RPL34 (IntAct) [PMID 33479117]; RPL35 (IntAct) [PMID 32034140, 33479117]; RPL35A (IntAct) [PMID 33479117]; RPL36 (IntAct) [PMID 33479117].
PA2G4 interacts with RPL36A (IntAct) [PMID 33479117]; RPL37 (IntAct) [PMID 33479117]; RPL37A (IntAct) [PMID 33479117]; RPL38 (IntAct) [PMID 32034140, 33479117]; RPL39 (IntAct) [PMID 33479117]; RPL4 (IntAct/BioGRID) [PMID 15064750, 19946338, 33479117, 35271311]; RPL5 (IntAct/BioGRID) [PMID 33479117, 35271311]; RPL6 (IntAct) [PMID 33479117]; RPL7 (IntAct) [PMID 33479117]; RPL7A (IntAct) [PMID 33479117]; RPL8 (IntAct/BioGRID) [PMID 15064750, 33479117]; RPL9 (IntAct) [PMID 33479117]; RPL9P7 (IntAct) [PMID 33479117]; RPL9P8 (IntAct) [PMID 33479117]; RPLP0 (IntAct/BioGRID) [PMID 15064750]; RPLP2 (IntAct/BioGRID) [PMID 15064750]; RPN1 (IntAct) [PMID 28877994]; RPRD1B (IntAct) [PMID 28877994]; RPS16 (BioGRID) [PMID 35271311]; RPS27L (BioGRID) [PMID 22863883]; RPSA (IntAct) [PMID 28877994]; RPTOR (BioGRID) [PMID 25940091]; RRBP1 (IntAct) [PMID 28877994]; RRN3 (BioGRID) [PMID 30793766]; RSPRY1 (IntAct) [PMID 28877994].
PA2G4 interacts with RYBP (IntAct) [PMID 34316702]; SAFB (IntAct) [PMID 28877994]; SDC4 (IntAct) [PMID 28877994]; SEC13 (IntAct) [PMID 28877994]; SEC23A (IntAct) [PMID 28877994]; SEC23B (IntAct) [PMID 28877994]; SEC24C (IntAct) [PMID 28877994]; SEH1L (IntAct) [PMID 28877994]; SEMA7A (IntAct) [PMID 28877994]; SEPHS1 (IntAct) [PMID 28877994]; SEPTIN2 (IntAct) [PMID 28877994]; SEPTIN7 (IntAct) [PMID 28877994]; SERBP1 (BioGRID) [PMID 22939629]; SERPINH1 (IntAct) [PMID 28877994]; SET (IntAct) [PMID 28877994]; SETD1A (IntAct) [PMID 28877994]; SF1 (IntAct) [PMID 28877994]; SF3A1 (IntAct/BioGRID) [PMID 27173435]; SF3A3 (IntAct/BioGRID) [PMID 27173435]; SFPQ (IntAct) [PMID 28877994]; SGF29 (IntAct) [PMID 28877994]; SGK1 (IntAct/BioGRID) [PMID 17353931]; SGTA (IntAct) [PMID 28877994]; SH3GL1 (IntAct) [PMID 28877994]; SH3GLB2 (IntAct/BioGRID) [PMID 20562859].
PA2G4 interacts with SH3KBP1 (IntAct) [PMID 28877994]; SHKBP1 (IntAct) [PMID 28877994]; SIN3A (IntAct/BioGRID/HPRD) [PMID 16254079]; SIPA1L3 (IntAct) [PMID 28877994]; SLBP (IntAct) [PMID 28877994]; SMN1 (IntAct) [PMID 28877994]; SMN2 (IntAct) [PMID 28877994]; SMTN (IntAct) [PMID 28877994]; SND1 (IntAct/BioGRID) [PMID 27173435]; SNRNP70 (IntAct) [PMID 28877994]; SNRPB2 (IntAct/BioGRID) [PMID 27173435]; SNW1 (IntAct) [PMID 28877994]; SNX9 (IntAct) [PMID 28877994]; SORBS1 (IntAct) [PMID 28877994]; SORBS2 (IntAct) [PMID 28877994]; SPICE1 (IntAct/BioGRID) [PMID 26638075]; SPINT1 (IntAct) [PMID 28877994]; SPTAN1 (IntAct) [PMID 28877994]; SPTBN1 (IntAct) [PMID 28877994]; SQSTM1 (IntAct) [PMID 28877994]; SRC (IntAct) [PMID 28877994]; SRP19 (BioGRID) [PMID 35271311]; SRP68 (IntAct/BioGRID) [PMID 27173435]; SRP72 (BioGRID) [PMID 35271311]; SRP9 (BioGRID) [PMID 35271311].
PA2G4 interacts with SRRM2 (IntAct) [PMID 28877994]; SRRT (IntAct) [PMID 28877994]; SSR1 (IntAct) [PMID 28877994]; STOML2 (IntAct) [PMID 28877994]; STON2 (IntAct) [PMID 28877994]; STUB1 (BioGRID) [PMID 24651434, 27464702]; SUV39H1 (BioGRID) [PMID 33691908]; TAF1 (BIND) [PMID 12808131]; TAGLN (IntAct) [PMID 32774160]; TARBP1 (IntAct/BioGRID) [PMID 30021884]; TBC1D22A (IntAct) [PMID 23572552]; TERF1 (IntAct/BioGRID) [PMID 21044950]; TMED10 (BioGRID) [PMID 35271311]; TMED2 (BioGRID) [PMID 33961781, 35271311]; TMED7 (IntAct/BioGRID) [PMID 26186194, 28514442, 33961781]; TOP1 (IntAct/BioGRID) [PMID 15064750]; TRAF6 (IntAct) [PMID 17353931]; TRAP1 (IntAct/BioGRID) [PMID 27173435]; TRIM24 (IntAct/BioGRID) [PMID 24981860]; TRIM28 (BioGRID) [PMID 29955894]; TRIM37 (BioGRID) [PMID 33194618]; TRIM67 (BioGRID) [PMID 36215168]; U2AF2 (BioGRID) [PMID 26641092]; UBA5 (IntAct/BioGRID) [PMID 20562859]; UBA52 (IntAct) [PMID 33479117].
PA2G4 interacts with UBE2I (BioGRID) [PMID 19946338]; UBE2N (IntAct/BioGRID) [PMID 27173435]; UBE2O (BioGRID) [PMID 36273042]; UBL4A (BioGRID) [PMID 23246001]; USP14 (BioGRID) [PMID 30425250]; USP39 (IntAct/BioGRID) [PMID 19615732]; VAMP5 (IntAct/BioGRID) [PMID 30833792]; VIM (BioGRID) [PMID 19037095]; WWP2 (BioGRID) [PMID 31048545]; YAP1 (BioGRID) [PMID 25796446]; YBX1 (BioGRID) [PMID 22863883, 26343856]; YWHAE (BioGRID) [PMID 23472066]; ZC3H18 (BioGRID) [PMID 29298432]; ZNF207 (IntAct/BioGRID) [PMID 27173435]; ZNF263 (BioGRID) [PMID 32051553]; ZRANB1 (BioGRID) [PMID 35944360].